HIPK3 (homeodomain interacting protein kinase 3)
Homo sapiens, KEA3, STRING.bind library

Content: physical partners from STRING

Interacting proteins (11):
SUMO3, PPP2R1A, CNOT7, CNOT8, TP53, PPP2R1B, HIPK1, QKI, AR, SUMO2, SUMO4
